Organism: Homo sapiens
Source: Harmonizome dataset Sanger Dependency Map Cancer Cell Line Proteomics
Set type: cell line
Association: gene-cell line associations by differential expression of genes across cell lines
Measurement: protein expression by mass spectrometry

Higher abundance (99):
- ABHD11 (abhydrolase domain containing 11)
- ACACA (acetyl-CoA carboxylase alpha)
- ACSF2 (acyl-CoA synthetase family member 2)
- ACSL1 (acyl-CoA synthetase long chain family member 1)
- AFG3L2 (AFG3 like matrix AAA peptidase subunit 2)
- AGA (aspartylglucosaminidase)
- ALDH2 (aldehyde dehydrogenase 2 family member)
- ALDH4A1 (aldehyde dehydrogenase 4 family member A1)
- ALDH9A1 (aldehyde dehydrogenase 9 family member A1)
- BTBD8 (BTB domain containing 8)
- CALCOCO2 (calcium binding and coiled-coil domain 2)
- CHMP4A (charged multivesicular body protein 4A)
- CIRBP (cold inducible RNA binding protein)
- CISD3 (CDGSH iron sulfur domain 3)
- CLPB (ClpB family mitochondrial disaggregase)
- CORO1B (coronin 1B)
- COX19 (cytochrome c oxidase assembly factor COX19)
- CRAT (carnitine O-acetyltransferase)
- CSTF1 (cleavage stimulation factor subunit 1)
- CSTF2T (cleavage stimulation factor subunit 2 tau variant)
- DCXR (dicarbonyl and L-xylulose reductase)
- DHRS2 (dehydrogenase/reductase 2)
- DHX38 (DEAH-box helicase 38)
- DPY30 (dpy-30 histone methyltransferase complex regulatory subunit)
- DYNLRB1 (dynein light chain roadblock-type 1)
- ECI2 (enoyl-CoA delta isomerase 2)
- EIF6 (eukaryotic translation initiation factor 6)
- ENY2 (ENY2 transcription and export complex 2 subunit)
- EPN2 (epsin 2)
- ERBB2 (erb-b2 receptor tyrosine kinase 2)
- FAM193B (family with sequence similarity 193 member B)
- FPGT (fucose-1-phosphate guanylyltransferase)
- G3BP2 (G3BP stress granule assembly factor 2)
- GATC (glutamyl-tRNA amidotransferase subunit C)
- GGCT (gamma-glutamylcyclotransferase)
- GOLGA2 (golgin A2)
- GPD1L (glycerol-3-phosphate dehydrogenase 1 like)
- GSS (glutathione synthetase)
- GUF1 (GTP binding elongation factor GUF1)
- GUK1 (guanylate kinase 1)
- INTS12 (integrator complex subunit 12)
- ITCH (itchy E3 ubiquitin protein ligase)
- ITPK1 (inositol-tetrakisphosphate 1-kinase)
- KAT7 (lysine acetyltransferase 7)
- KATNAL2 (katanin catalytic subunit A1 like 2)
- LASP1 (LIM and SH3 protein 1)
- LOC100422168
- LOC102724978
- LOC105374084
- LRRC59 (leucine rich repeat containing 59)
- MCCC1 (methylcrotonyl-CoA carboxylase subunit 1)
- MCCC2 (methylcrotonyl-CoA carboxylase subunit 2)
- MED28 (mediator complex subunit 28)
- MIEN1 (migration and invasion enhancer 1)
- MMS19 (MMS19 cytosolic iron-sulfur assembly component)
- MRPL45 (mitochondrial ribosomal protein L45)
- MRRF (mitochondrial ribosome recycling factor)
- MSTO1 (misato mitochondrial distribution and morphology regulator 1)
- NADK2 (NAD kinase 2, mitochondrial)
- NDRG2 (NDRG family member 2)
- NHERF1 (NHERF family PDZ scaffold protein 1)
- NOL3 (nucleolar protein 3)
- NUDT8 (nudix hydrolase 8)
- OR52N2 (olfactory receptor family 52 subfamily N member 2)
- OSBP (oxysterol binding protein)
- P3H1 (prolyl 3-hydroxylase 1)
- PCCA (propionyl-CoA carboxylase subunit alpha)
- PDXDC1 (pyridoxal dependent decarboxylase domain containing 1)
- PIP4K2B (phosphatidylinositol-5-phosphate 4-kinase type 2 beta)
- PPP1R14B (protein phosphatase 1 regulatory inhibitor subunit 14B)
- PPP1R9B (protein phosphatase 1 regulatory subunit 9B)
- PRDX5 (peroxiredoxin 5)
- PREX1 (phosphatidylinositol-3,4,5-trisphosphate dependent Rac exchange factor 1)
- RAB1B (RAB1B, member RAS oncogene family)
- RAB6A (RAB6A, member RAS oncogene family)
- RAD23B (RAD23 nucleotide excision repair protein B)
- RAE1 (ribonucleic acid export 1)
- RBBP7 (RB binding protein 7, chromatin remodeling factor)
- RCOR1 (REST corepressor 1)
- RHOB (ras homolog family member B)
- RSAD1 (radical S-adenosyl methionine domain containing 1)
- SEC16A (SEC16 homolog A, endoplasmic reticulum export factor)
- SHPK (sedoheptulokinase)
- SRBD1 (S1 RNA binding domain 1)
- STARD10 (StAR related lipid transfer domain containing 10)
- STAU1 (staufen double-stranded RNA binding protein 1)
- STOML2 (stomatin like 2)
- STX16 (syntaxin 16)
- TOM1L1 (target of myb1 like 1 membrane trafficking protein)
- TSTD1 (thiosulfate sulfurtransferase like domain containing 1)
- UBE2Z (ubiquitin conjugating enzyme E2 Z)
- UQCC2 (ubiquinol-cytochrome c reductase complex assembly factor 2)
- USO1 (USO1 vesicle transport factor)
- VAPB (VAMP associated protein B and C)
- VCP (valosin containing protein)
- VTI1B (vesicle transport through interaction with t-SNAREs 1B)
- WIZ (WIZ zinc finger)
- YWHAB (tyrosine 3-monooxygenase/tryptophan 5-monooxygenase activation protein beta)
- ZFPL1 (zinc finger protein like 1)

Lower abundance (97):
AHCYL1 AK3 ATL1 ATP2B1 B2M BICD2 BRD2 BRIX1 BSG CCDC134 CERS2 CMSS1 CNP COQ6 CRIPT DCAKD DERA DHX30 DHX34 DOCK7 DYNLL1 EMC4 ENPP4 ERC1 ERI3
EXOC8 EXOSC1 FRG1 FRMD4A GINS2 GOLM1 GRN GTF2E2 HTATIP2 INTS1 IQGAP2 KHK KIFAP3 LDHAL6B LDHB LLGL1 LOC101929355 MALT1 MCM10 MCMBP MIOS MROH6 MRTO4 MTHFD1L NOL10
NOL11 NOL6 NOL9 NUF2 NUFIP1 NUP188 P3H3 PARS2 PDPR PEG10 PELP1 PHF6 POLR3F PPP1R2 PPP1R21 PRPS1 PTK2B QKI RAB23 RAB8A RABGGTB RANGRF RAP2C RBM23 RPL13A
RPL27 RPL3 RPL7A RPS19BP1 RPS9 SCML2 SEC62 SENP1 SGSH STAG1 STK36 TAF8 TEX2 TMA16 TMEM126A TMEM214 TRABD TRIM26 TRIM29 TSLIG3A TTN ZC3H7B

Set: BT-474
cell line derived from Breast Carcinoma Tumour (Cell Model Passports, SIDM00963)
Link: https://cellmodelpassports.sanger.ac.uk/passports/SIDM00963
